Compounds and their targets, Probes & Drugs
Organism: Homo sapiens

AR-R 17779 hydrochloride: CHRNA4 (biochemical pActivity 4.8); CHRNB2 (biochemical pActivity 4.8); CHRNA7 (biochemical pActivity 6.76; cellular pActivity 6.38)
PD093130: CHRNA4 (biochemical pActivity 4.88); CHRNB2 (biochemical pActivity 4.88)
PD092710: CHRNA4 (biochemical pActivity 4.91); CHRNB2 (biochemical pActivity 4.91)
PD093116: CHRNA4 (biochemical pActivity 4.96); CHRNB2 (biochemical pActivity 4.96)
Imidacloprid-urea: CHRNA4 (biochemical pActivity 5.09); CHRNB2 (biochemical pActivity 5.09)
COTININE: CHRNA4 (biochemical pActivity 5.1); CHRNB2 (biochemical pActivity 5.1)
PD092708: CHRNA4 (biochemical pActivity 5.13); CHRNB2 (biochemical pActivity 5.13)
PD093150: CHRNA4 (biochemical pActivity 5.13); CHRNB2 (biochemical pActivity 5.13)
PD093449: CHRNA4 (biochemical pActivity 5.17); CHRNB2 (biochemical pActivity 5.17); CHRNA7 (biochemical pActivity 6.85)
PD093585: CHRNA4 (biochemical pActivity 5.28); CHRNB2 (biochemical pActivity 5.28)
BREVETOXIN B: CHRNA4 (biochemical pActivity 5.33)
PD093138: CHRNA4 (biochemical pActivity 5.37); CHRNB2 (biochemical pActivity 5.37)
PD093104: CHRNA4 (biochemical pActivity 5.4); CHRNB2 (biochemical pActivity 5.4)
ABT-107: CHRNA4 (biochemical pActivity 5.4); CHRNB2 (biochemical pActivity 5.4); CHRNA7 (agonist; biochemical pActivity 8.91; drug target)
PD092173: CHRNA4 (biochemical pActivity 5.46); CHRNB2 (biochemical pActivity 5.46)
PD092718: CHRNA4 (biochemical pActivity 5.48); CHRNB2 (biochemical pActivity 5.48)
PD093128: CHRNA4 (biochemical pActivity 5.49); CHRNB2 (biochemical pActivity 5.49)
PD092167: CHRNA4 (biochemical pActivity 5.53); CHRNB2 (biochemical pActivity 5.53)
PD092186: CHRNA4 (biochemical pActivity 5.53); CHRNB2 (biochemical pActivity 5.53)
PD093126: CHRNA4 (biochemical pActivity 5.58); CHRNB2 (biochemical pActivity 5.58)
PD092605: CHRNA4 (biochemical pActivity 5.61)
PD093100: CHRNA4 (biochemical pActivity 5.64); CHRNB2 (biochemical pActivity 5.64)
PD092169: CHRNA4 (biochemical pActivity 5.7); CHRNB2 (biochemical pActivity 5.35)
PD093080: CHRNA4 (biochemical pActivity 5.72); CHRNB2 (biochemical pActivity 5.72)
PD187389: CHRNA4 (biochemical pActivity 5.75); CHRNB2 (biochemical pActivity 5.75)
PD093114: CHRNA4 (biochemical pActivity 5.76); CHRNB2 (biochemical pActivity 5.76)
PD092616: CHRNA4 (biochemical pActivity 5.79); CHRNB2 (biochemical pActivity 5.79)
hydrochloride: CHRNA4 (biochemical pActivity 5.8)
PD093146: CHRNA4 (biochemical pActivity 5.8); CHRNB2 (biochemical pActivity 5.8)
PD093592: CHRNA4 (biochemical pActivity 5.82); CHRNB2 (biochemical pActivity 5.82)
PD092165: CHRNA4 (biochemical pActivity 5.88)
PD092716: CHRNA4 (biochemical pActivity 5.9); CHRNB2 (biochemical pActivity 5.9)
PD092603: CHRNA4 (biochemical pActivity 5.94)
PD092633: CHRNA4 (biochemical pActivity 5.96); CHRNB2 (biochemical pActivity 5.96)
PD092614: CHRNA4 (biochemical pActivity 6.0); CHRNB2 (biochemical pActivity 6.0)
PD093086: CHRNA4 (biochemical pActivity 6.0); CHRNB2 (biochemical pActivity 6.0)
NS 9283: CHRNA4 (biochemical pActivity 6.0); CHRNB2 (biochemical pActivity 6.0); CHRNA5 (cellular pActivity 6.1)
PD093152: CHRNA4 (biochemical pActivity 6.01); CHRNB2 (biochemical pActivity 6.01)
PD093122: CHRNA4 (biochemical pActivity 6.07); CHRNB2 (biochemical pActivity 6.07)
PD092180: CHRNA4 (biochemical pActivity 6.1)
